Set: Multifocal heterotopia
Species: Homo sapiens
Database: Enrichr library Rare Diseases AutoRIF ARCHS4 Predictions
Set type: genes associated with a disease
Resource: https://amp.pharm.mssm.edu/geneshot/

Genes (200):
CFAP52 EFHB RP11-626I20.1 P2RX2 CCDC40 UNC13C CFAP73 CFAP58 TNRC6A CETN2 CIBAR2 NEK10 EBLN1 ECRG4 RP3-454G6.2 BCL2L10 FAM220A CACNG6 TUBA4B LRRC71 FHAD1 CCDC33 CXCL17 RSPH1 CAPSL
UBXN10 CDS1 ODAD1 SPAG8 C11orf97 DNAH10 SNTN GAS2L2 FRMPD2 PTPRT APOBEC4 PRR29 CCDC78 DAW1 DCDC2B ZMYND10 ARMC2 HOATZ C7orf57 CROCC2 CCDC146 MS4A8 C11orf16 SCGB1A1 ERICH3
TEKT2 CCDC190 CNKSR3 DNAH12 CFAP65 CFAP300 DNAJA4 PIERCE1 TEKT1 TPRXL TSPAN1 CFAP57 HYDIN CDHR3 EIF3KP3 ZNF812P CNGA4 TCTN1 EZHIP CLXN KIF19 PLEKHS1 CFAP100 NEK5 ROPN1L
ECT2L SPAG17 SPATA18 CFAP184 DNAH3 MAPK15 PXMP4 CDKL5 ALDH3B1 WFDC2 PLEKHA5 CFAP221 SERPINB11 CIMAP3 TMEM231 DYDC2 VWA3B VCX3A INTU MUC20 SLC44A4 CFAP91 FAM81B CFAP126 CFAP44
LRRC46 LDLRAD1 IFT172 ODAD4 SAXO2 OMG DNAAF1 DNAI2 RP11-467J12.4 ALDH3B2 HSF2BP RSPH4A CIMIP1 OR1X1P C1orf87 LRRC23 CR392000.1 DNAH7 TPPP3 PLEKHG7 DNALI1 CCDC17 RABL2A TEKT4 TRIM77
LRTOMT SRGAP3 STOML3 ADGB AGBL2 TTLL9 SPEF1 KPNA7 DNAH2 CYP4B1 EFHC1 TMEM232 DNAI1 DRC5 RIBC1 BOD1 NWD1 CFAP206 THEM4 FAM216B CATSPERD DTHD1 CD164L2 STK33 OOEP
TSPAN19 ETF1P2 FANK1 CDHR4 CFAP141 TMEM190 DRC7 CFAP263 DNAI7 CFAP43 CFAP157 SAXO4 FOXJ1 CFAP46 DNAH11 NLRP9 WFDC6 CFAP90 ODAD2 LOC102723475 ODAD3 SCGB3A1 ATP2C2 NTRK3 ZBBX
CFAP70 MSMB DNAH9 TUBB8P7 DRC1 CRACDL FAM13A TOGARAM2 WDR38 GTF2A1L DNAH6 DRC10 CYP2F1 MAP3K19 SPAG6 MORN5 DRC3 CFAP45 LRRC10B BPIFB1 GHSR NHLRC4 DNAH5 VWA3A ESCO2
